GO term: cytosolic ribosome
Species: Dictyostelium discoideum
Database: Gene Ontology annotations
Description: A ribosome located in the cytosol.
Identifier: GO:0022626
Parent terms: is a ribosome; part of cytosol
Child terms with annotated genes: cytosolic large ribosomal subunit (47); cytosolic small ribosomal subunit (30)
Aspect: cellular component
Evidence codes: IBA biological aspect of ancestor; IEA electronic annotation

Genes annotated directly (2):
- rpl5 (60S ribosomal protein L5): located in, IEA
- rps21 (40S ribosomal protein S21): located in, IEA

Genes annotated directly: is active in, IBA (16):
DDB_G0282441, nedd8l1, nedd8l2, pelo, rpl37A, ubqA, ubqB, ubqC, ubqD, ubqF, ubqG, ubqH, ubqI, ubqJ, ubqN, ubqO

Further genes annotated to more specific terms (75):
- rpl10 (S60 ribosomal protein L10)
- rps30-1 (40S ribosomal protein S30)
- rps24 (40S ribosomal protein S24)
- rps15a (40S ribosomal protein S15a)
- rps15 (40S ribosomal protein S15)
- rps29 (40S ribosomal protein S29)
- rpl38 (S60 ribosomal protein L38)
- rpl15-2 (S60 ribosomal protein L15)
- rps4 (40S ribosomal protein S4)
- rpl12 (S60 ribosomal protein L12)
- rps28 (40S ribosomal protein S28)
- rpl26 (S60 ribosomal protein L26)
- rpl13a (S60 ribosomal protein L13a)
- rps7 (40S ribosomal protein S7)
- rpl34 (S60 ribosomal protein L34)
- rpl14 (S60 ribosomal protein L14)
- rpl30 (S60 ribosomal protein L30)
- rpl23 (S60 ribosomal protein L23)
- rpl36 (S60 ribosomal protein L36)
- rps25 (40S ribosomal protein S25)
- rps12 (40S ribosomal protein S12)
- rpsA (40S ribosomal protein SA)
- rpl7 (S60 ribosomal protein L7)
- rpl22a (S60 ribosomal protein L22)
- rpl22 (S60 ribosomal protein L22)
- rpl27a (S60 ribosomal protein L27a)
- rpl32 (S60 ribosomal protein L32)
- rpl13 (S60 ribosomal protein L13)
- rpl35a (S60 ribosomal protein L35a)
- rpl29 (S60 ribosomal protein L29)
- rpl18a (S60 ribosomal protein L18a)
- rpl31 (S60 ribosomal protein L31)
- rpl37 (ribosomal protein L37)
- rpl4 (60S ribosomal protein L4)
- rpl11 (S60 ribosomal protein L11)
- rpl35 (S60 ribosomal protein L35)
- rplp1B (60S acidic ribosomal protein P1 beta)
- rpl24 (S60 ribosomal protein L24)
- rps17 (40S ribosomal protein S17)
- rpl27 (S60 ribosomal protein L27)
- rplP0 (60S acidic ribosomal protein P0)
- rps2 (ribosomal protein S2)
- rpl9 (60S ribosomal protein L9)
- rpl36a (S60 ribosomal protein L36a)
- rpl6 (60S ribosomal protein L6)
- rpl23a (S60 ribosomal protein L23a)
- rps3 (40S ribosomal protein S3)
- rpl15-1 (S60 ribosomal protein L15)
- rpl17 (S60 ribosomal protein L17)
- rps30-2 (40S ribosomal protein S30)
- rps14 (40S ribosomal protein S14)
- rpl18 (S60 ribosomal protein L18)
- rpl7a (60S ribosomal protein L7a)
- rpl3 (60S ribosomal protein L3)
- rpl28 (hypothetical protein)
- rps11 (40S ribosomal protein S11)
- rplP1 (60S acidic ribosomal protein P1)
- rps10 (40S ribosomal protein S10)
- rps23 (40S ribosomal protein S23)
- rpl39 (60S ribosomal protein L39)
- rps13 (40S ribosomal protein S13)
- rpl19 (S60 ribosomal protein L19)
- rps20 (40S ribosomal protein S20)
- rps5 (40S ribosomal protein S5)
- rps26 (40S ribosomal protein S26)
- rps9 (40S ribosomal protein S9)
- rpl10a (S60 ribosomal protein L10a)
- rps8 (40S ribosomal protein S8)
- rps3a (40S ribosomal protein S3a)
- rpl21 (S60 ribosomal protein L21)
- rps27 (40S ribosomal protein S27)
- rps19 (40S ribosomal protein S19)
- rpl8 (60S ribosomal protein L8)
- rplP2 (60S acidic ribosomal protein P2)
- rps16 (40S ribosomal protein S16)
